Amyloid fiber formation
Homo sapiens, Harmonizome dataset Reactome Pathways 2024

Link: https://reactome.org/PathwayBrowser/#/R-HSA-977225
Set type: pathway
Association: protein-pathway associations from curated pathways
Measurement: association by literature curation

Genes (79):
- APH1B (aph-1B gamma-secretase subunit)
- APOA1 (apolipoprotein A1)
- PRL (prolactin)
- GGA1 (golgi associated, gamma adaptin ear containing, ARF binding protein 1)
- APH1A (aph-1A gamma-secretase subunit)
- TSPAN33 (tetraspanin 33)
- UBE2L6 (ubiquitin conjugating enzyme E2 L6)
- SORL1 (sortilin related receptor 1)
- H2BC5 (H2B clustered histone 5)
- H2BC11 (H2B clustered histone 11)
- UBB (ubiquitin B)
- UBC (ubiquitin C)
- LTF (lactotransferrin)
- APOA4 (apolipoprotein A4)
- H2BC9 (H2B clustered histone 9)
- TSPAN14 (tetraspanin 14)
- GGA3 (golgi associated, gamma adaptin ear containing, ARF binding protein 3)
- H2BC4 (H2B clustered histone 4)
- SNCA (synuclein alpha)
- PRKN (parkin RBR E3 ubiquitin protein ligase)
- RPS27A (ribosomal protein S27a)
- H2BC1 (H2B clustered histone 1)
- PSENEN (presenilin enhancer, gamma-secretase subunit)
- H2BC3 (H2B clustered histone 3)
- H2BC26 (H2B clustered histone 26)
- H2AC14 (H2A clustered histone 14)
- APP (amyloid beta precursor protein)
- H3C8 (H3 clustered histone 8)
- CALB1 (calbindin 1)
- GSN (gelsolin)
- LYZ (lysozyme)
- H3C15 (H3 clustered histone 15)
- H2BC12 (H2B clustered histone 12)
- ODAM (odontogenic, ameloblast associated)
- H2AC18 (H2A clustered histone 18)
- B2M (beta-2-microglobulin)
- NAT8 (N-acetyltransferase 8 (putative))
- ITM2B (integral membrane protein 2B)
- H4C1 (H4 clustered histone 1)
- FGA (fibrinogen alpha chain)
- H2BC13 (H2B clustered histone 13)
- H2BC12L (H2B clustered histone 12 like)
- H2BC21 (H2B clustered histone 21)
- H2AC20 (H2A clustered histone 20)
- BACE1 (beta-secretase 1)
- H2BC14 (H2B clustered histone 14)
- USP9X (ubiquitin specific peptidase 9 X-linked)
- CST3 (cystatin C)
- TSPAN5 (tetraspanin 5)
- SNCAIP (synuclein alpha interacting protein)
- SAA1 (serum amyloid A1)
- SIAH1 (siah E3 ubiquitin protein ligase 1)
- H2BC17 (H2B clustered histone 17)
- H2AC4 (H2A clustered histone 4)
- H2BC15 (H2B clustered histone 15)
- ADAM10 (ADAM metallopeptidase domain 10)
- APOE (apolipoprotein E)
- SEMG1 (semenogelin 1)
- H2AC7 (H2A clustered histone 7)
- NCSTN (nicastrin)
- MFGE8 (milk fat globule EGF and factor V/VIII domain containing)
- TTR (transthyretin)
- UBA52 (ubiquitin A-52 residue ribosomal protein fusion product 1)
- TGFBI (transforming growth factor beta induced)
- H2AZ1 (H2A.Z variant histone 1)
- H2AC6 (H2A clustered histone 6)
- NPPA (natriuretic peptide A)
- HSPG2 (heparan sulfate proteoglycan 2)
- H3-3A (H3.3 histone A)
- TSPAN15 (tetraspanin 15)
- H2AB1 (H2A.B variant histone 1)
- FURIN (furin, paired basic amino acid cleaving enzyme)
- H2AX (H2A.X variant histone)
- APCS (amyloid P component, serum)
- IAPP (islet amyloid polypeptide)
- INS (insulin)
- GGA2 (golgi associated, gamma adaptin ear containing, ARF binding protein 2)
- SIAH2 (siah E3 ubiquitin protein ligase 2)
- CALCA (calcitonin related polypeptide alpha)
